DCP1A
Homo sapiens, miEAA, miRTarBase mature

microRNAs (35):
- hsa-miR-1247-3p
- hsa-miR-1208
- hsa-miR-8055
- hsa-miR-1297
- hsa-miR-4722-3p
- hsa-miR-24-3p
- hsa-miR-1304-5p
- hsa-miR-1976
- hsa-miR-26b-5p
- hsa-miR-8062
- hsa-miR-6829-3p
- hsa-miR-1323
- hsa-miR-129-5p
- hsa-miR-4284
- hsa-miR-143-5p
- hsa-miR-4465
- hsa-miR-1304-3p
- hsa-miR-6499-3p
- hsa-miR-548o-3p
- hsa-miR-6727-3p
- hsa-miR-26a-5p
- hsa-miR-192-5p
- hsa-miR-6890-3p
- hsa-miR-6513-3p
- hsa-miR-6760-3p
- hsa-miR-21-5p
- hsa-miR-8057
- hsa-miR-6778-3p
- hsa-miR-4279
- hsa-miR-6791-3p
- hsa-miR-3650
- hsa-miR-215-5p
- hsa-miR-6747-3p
- hsa-miR-5586-3p
- hsa-miR-562
